CTD Gene-Disease Associations
Organism: Homo sapiens
Source: Harmonizome
Disease-gene interactions from manually curated literature

Hernia, Inguinal: TGFBR2
Osteomyelitis: IL10, ABCC2, PGD, SLC22A8, DHFR, SLC22A7
  A bone inflammation disease that results_from infection located_in bone and located_in bone marrow. (Experimental Factor Ontology, EFO_0003102)
Choreoathetosis/Spasticity, Episodic: SLC2A1
Fibromatosis, gingival, 3: GINGF3
Hematoma, Subdural: PLAT, CYP2C9
Histiocytoma, Angiomatoid Fibrous: CREB1
Lenz Majewski hyperostotic dwarfism: PTDSS1
  Lenz-Majewski hyperostotic dwarfism is an extremely rare syndrome associating dwarfism, characteristic facial appearance, cutis laxa and progressive bone sclerosis. (Orphanet Rare Disease Ontology, Orphanet_2658)
Hypomagnesemia 1, Intestinal: TRPM6
Incontinentia Pigmenti: IKBKG
Hecht syndrome: MYH8
Mowat-Wilson syndrome: ZEB2
  Mowat-Wilson syndrome (MWS) is a multiple congenital anomaly syndrome characterized by a distinct facial phenotype, intellectual disability, epilepsy, Hirschsprung disease (HSCR; see this term) and variable congenital malformations. (Orphanet Rare Disease Ontology, Orphanet_2152)
Mucopolysaccharidosis II: IDS
  A mucopolysaccharidosis characterized by a deficiency of the lysosomal enzyme iduronate sulfatase. (Human Disease Ontology, DOID_12799)
Spinocerebellar ataxia 26: EEF2
Hydatidiform Mole: NLRP7
  OMIM mapping confirmed by DO. [SN]. (Human Disease Ontology, DOID_3590)
Mucopolysaccharidosis I: IDUA
  A mucopolysaccharidosis characterized by a deficiency of the lysosomal enzyme alpha-L-iduronidase. (Human Disease Ontology, DOID_12802)
Synpolydactyly 1: HOXD13
Nociceptive Pain: OPRM1, NOS2, PTGS2
Trichilemmal Cyst 1: TRICY1
Eosinophilia-Myalgia Syndrome: HLA-DQA1, HLA-DRB1
Anthracosis: IL1A, IL1B, TNF, IL1RN
Pyloric Stenosis, Infantile Hypertrophic, 4: IHPS4
Camptodactyly 1: CAMPD1
Cockayne Syndrome: ERCC6, ERCC8
  An autosomal recessive disease that is caused by rare mutations in two DNA excision repair proteins, ERCC-8 and ERCC-6, and characterized by growth failure, impaired development of the nervous system, abnormal sensitivity to sunlight (photosensitivity), and premature aging. (Human Disease Ontology, DOID_2962)
Neurilemmoma: AXL, WT1
Neurofibromatosis 2: NF2
Orthostatic Intolerance: SLC6A2
Spinocerebellar ataxia 27: FGF14
Azoospermia: BCL2, SYCP3, CFTR
  A condition of suboptimal concentration of SPERMATOZOA in the ejaculated SEMEN to ensure successful FERTILIZATION of an OVUM. In humans, oligospermia is defined as a sperm count below 20 million per milliliter semen. (Experimental Factor Ontology, EFO_0000279)
Radiculopathy: CYP3A4
Retinitis pigmentosa 1: RP1
  A retinal degeneration characterized by the gradual deterioration of the photoreceptors or the retinal pigment epithelium of the retina leading to progressive sight loss. (Human Disease Ontology, DOID_10584)
